Gene list: atherosclerosis; thrombosis
Species: Homo sapiens
Database: Harmonizome dataset GAD Gene-Disease Associations
Description: disease cluster belonging to disease group cardiovascular (Genetic Association Database)
Set type: disease
Association: gene-disease associations curated from genetic association studies
Measurement: genetic association by data aggregation from genome-wide association and other genetic association studies

Genes (12):
- ESR1 (estrogen receptor 1)
- F13A1 (coagulation factor XIII A chain)
- F2 (coagulation factor II, thrombin)
- F5 (coagulation factor V)
- F7 (coagulation factor VII)
- FGB (fibrinogen beta chain)
- MTHFR (methylenetetrahydrofolate reductase)
- NOS3 (nitric oxide synthase 3)
- PPARA (peroxisome proliferator activated receptor alpha)
- PTPRD (protein tyrosine phosphatase receptor type D)
- SERPINE1 (serpin family E member 1)
- ZNF366 (zinc finger protein 366)
